Organism: Homo sapiens
Source: Gene Ontology annotations
Aspect: biological process
Evidence codes: IBA biological aspect of ancestor

Genes annotated directly (1):
- SARS2: involved in, IBA

GO term: mitochondrial seryl-tRNA aminoacylation
The process of coupling serine to seryl-tRNA in a mitochondrion, catalyzed by seryl-tRNA synthetase. In tRNA aminoacylation, the amino acid is first activated by linkage to AMP and then transferred to either the 2'- or the 3'-hydroxyl group of the 3'-adenosine residue of the tRNA.
Identifier: GO:0070158
Parent terms: is a seryl-tRNA aminoacylation; is a tRNA aminoacylation for mitochondrial protein translation
